Organism: Homo sapiens
Source: Harmonizome dataset HMDB Metabolites of Enzymes
Set type: metabolite
Association: protein-metabolite associations by manual literature curation
Measurement: association by literature curation

Genes (35):
- ACY3 (aminoacylase 3)
- ADI1 (acireductone dioxygenase 1)
- AFMID (arylformamidase)
- ASPA (aspartoacylase)
- CYP19A1 (cytochrome P450 family 19 subfamily A member 1)
- CYP1A1 (cytochrome P450 family 1 subfamily A member 1)
- CYP1A2 (cytochrome P450 family 1 subfamily A member 2)
- CYP1B1 (cytochrome P450 family 1 subfamily B member 1)
- CYP2A13 (cytochrome P450 family 2 subfamily A member 13)
- CYP2A6 (cytochrome P450 family 2 subfamily A member 6)
- CYP2A7 (cytochrome P450 family 2 subfamily A member 7)
- CYP2B6 (cytochrome P450 family 2 subfamily B member 6)
- CYP2C18 (cytochrome P450 family 2 subfamily C member 18)
- CYP2C19 (cytochrome P450 family 2 subfamily C member 19)
- CYP2C8 (cytochrome P450 family 2 subfamily C member 8)
- CYP2C9 (cytochrome P450 family 2 subfamily C member 9)
- CYP2D6 (cytochrome P450 family 2 subfamily D member 6 (gene/pseudogene))
- CYP2E1 (cytochrome P450 family 2 subfamily E member 1)
- CYP2F1 (cytochrome P450 family 2 subfamily F member 1)
- CYP2J2 (cytochrome P450 family 2 subfamily J member 2)
- CYP2S1 (cytochrome P450 family 2 subfamily S member 1)
- CYP3A4 (cytochrome P450 family 3 subfamily A member 4)
- CYP3A43 (cytochrome P450 family 3 subfamily A member 43)
- CYP3A5 (cytochrome P450 family 3 subfamily A member 5)
- CYP3A7 (cytochrome P450 family 3 subfamily A member 7)
- CYP4B1 (cytochrome P450 family 4 subfamily B member 1)
- CYP4X1 (cytochrome P450 family 4 subfamily X member 1)
- CYP4Z1 (cytochrome P450 family 4 subfamily Z member 1)
- CYP51A1 (cytochrome P450 family 51 subfamily A member 1)
- ESD (esterase D)
- GCH1 (GTP cyclohydrolase 1)
- MTHFD1 (methylenetetrahydrofolate dehydrogenase, cyclohydrolase and formyltetrahydrofolate synthetase 1)
- MTHFD1L (methylenetetrahydrofolate dehydrogenase (NADP+ dependent) 1 like)
- MTHFD2 (methylenetetrahydrofolate dehydrogenase (NADP+ dependent) 2, methenyltetrahydrofolate cyclohydrolase)
- PDF (peptide deformylase, mitochondrial)

Gene set: Formic acid
Link: http://www.hmdb.ca/metabolites/HMDB00142
